Organism: Danio rerio
Source: Gene Ontology annotations
Aspect: molecular function
Evidence codes: IBA biological aspect of ancestor; IEA electronic annotation

Genes annotated directly (4):
- ago2 (argonaute RISC catalytic component 2): enables, IEA
- dicer1 (dicer 1, ribonuclease III): enables, IEA
- elac1 (elaC ribonuclease Z 1): enables, IEA
- pld6 (phospholipase D family, member 6): enables, IBA

Further genes annotated to more specific terms (16):
- mrpl44 (mitochondrial ribosomal protein L44)
- gng2 (G protein subunit gamma 2)
- fen1 (flap structure-specific endonuclease 1)
- rpp38 (ribonuclease P/MRP 38 subunit)
- pop5 (POP5 homolog, ribonuclease P/MRP subunit)
- si:dkey-150i13.2 (si:dkey-150i13.2)
- hspa12b (heat shock protein family A (Hsp70) member 12B)
- elac2 (elaC ribonuclease Z 2)
- im:7147916 (im:7147916)
- thy1 (Thy-1 cell surface antigen)
- cuzd1.1 (CUB and zona pellucida like domains 1, tandem duplicate 1)
- prorp (protein only RNase P catalytic subunit)
- ago3b (argonaute RISC catalytic component 3b)
- dbr1 (debranching RNA lariats 1)
- zgc:110269 (zgc:110269)
- rnaseh1 (ribonuclease H1)

GO term: RNA endonuclease activity producing 5'-phosphomonoesters, hydrolytic mechanism
Catalysis of the hydrolysis of ester linkages within ribonucleic acids by creating internal breaks to yield 5'-phosphomonoesters.
Identifier: GO:0016891
Synonyms: endoribonuclease activity, producing 5'-phosphomonoesters
Parent terms: is a RNA endonuclease activity; is a hydrolase activity, acting on ester bonds
Child terms with annotated genes: RNA-DNA hybrid ribonuclease activity (9); ribonuclease III activity (2); ribonuclease P activity (3); RNA lariat debranching enzyme activity (1); 3'-tRNA processing endoribonuclease activity (2); endoribonuclease activity, cleaving siRNA-paired mRNA (1); endoribonuclease activity, cleaving miRNA-paired mRNA (1)
